microRNA set: HNRNPH1
Species: Homo sapiens
Database: miEAA, NPInter precursor

microRNAs (14):
hsa-mir-411, hsa-mir-6807, hsa-mir-32, hsa-mir-150, hsa-mir-137, hsa-mir-421, hsa-mir-30c-1, hsa-mir-194-2, hsa-mir-196a-2, hsa-mir-320a, hsa-mir-222, hsa-mir-181c, hsa-mir-29c, hsa-mir-181d
